ZNF565 (zinc finger protein 565)
Homo sapiens, ChEA3 tissue library, brain

Content: genes co-expressed with the factor in samples of this tissue

Co-expressed genes (300):
RP11-535N6.2, ELSPBP1, EIF5P1, IGLV3-9, KRT8P34, NTAN1P3, RP11-265B8.5, RP11-344L21.1, IGLVI-56, ANKRD53, RP11-55J15.2, SSX8P, MRPS21P7, FAM8A2P, TCP10L3, GPRASP3P1, KRTAP5-11, LYSMD3, RP11-65E22.2, CTD-3105H18.5, RP11-456P18.2, TRIM40, DPYSL2, AC114755.4, GLG1,
MTNR1B, VDAC1P10, AC079354.6, IMPDH1P4, RP11-94P14.1, MTCO3P15, NFIA, AGO1, NDUFA3P4, TGIF2P1, STON2, INSL6, AC117490.2, RPL31P60, ZNF627, RP11-440D17.6, DDX5, CHD9, LEMD3, FBXO11, ALPK1, SOFU1, SOX11, WDR75, NBPF10,
NFIB, TNFAIP2, TUBA1A, RP11-329A14.2, MIDEAS, PFN1P6, LDHAL6CP, TCF4, CCDC66, RIMKLB, ATF7, AC002542.2, RP11-175G14.2, CABP4, MED28P7, ZNF410, DDX3P1, CDRT4, RDH16, BEND7P1, SRGAP2C, POM121L1P, RAD21L1, HSPE1P26, SYCP1,
ZNF286B, MYOM3, H3-3B, PDHA1P1, MAP1B, RAB3D, CTD-2554C21.2, BCL11A, SRGAP2B, LAMTOR3P1, POU2AF1, HSPE1P14, CFLAR, SUMF1, CTC-563A5.4, RP11-331H13.1, KMT2C, SNRPCP13, CYP4F30P, PHIP, POGLUT2P1, CTTN, SLC22A16, CREB5, RP11-524L6.2,
AC080002.1, ZNF451, RP1-76C18.1, SMC3, HNRNPDL, SMAD9, NAIP, RPS4XP21, NCAPG, CACUL1, TEDDM1, RP11-185O21.1, CTC-311G1.2, CLEC17A, GBA1, SLC25A39P2, BATF, FAM197Y8, ZNF433, RP11-195F19.29, MEMO1P3, ERVFRD-1, WDR19, RNF34, LCOR,
DKK4, CFAP69, RP11-289A15.1, ACSM2A, LDHB, TEX35, RP11-74M13.4, CEP15, RP11-3B12.4, STMN1, INSR, BNIP3L, AC009303.3, OR13D2P, NUDT3, EIF4E, SFTPA1, SOX4, RP11-513D4.3, RP11-161H23.10, ARHGEF34P, RP1-130H16.18, RP11-644F5.10, ZNF233, SBNO1,
ATF7IP2, GOLGA6L22, PRKCH, RP11-16E23.4, MZB1, RP11-15J10.9, RASEF, HTN1, CH17-39B16.5, MORF4L1, HIGD1AP12, RP11-82O19.2, ZNF788P, THRAP3, PCMTD2, RPL7L1P5, RP11-268I9.1, OLA1P3, CNOT9, C8orf74, CTD-3131K8.1, KCNH8, SYNDIG1, ZNF814, EFR3B,
QSER1, RP11-616K6.1, KMT2E, TMEM256P2, ZNF292, ORC4, MDH1B, BMS1P2, MIX23P5, VMA12, RP11-460E7.8, PRKD3, PDS5A, CH17-264B6.4, SDHAP3, EPM2AIP1, SGPL1, TIGD1, SKIL, ZNF529, ERO1A, XRRA1, TMEM154, AC131263.1, RP4-800M22.2,
SSBP2, TOB1, CSNK1A1, RP11-158M2.6, AKR1B15, AC073410.1, ZNF286A, MTPAP, TTC19, RP5-1022E24.6, H2AZ1, MPL, SLC22A25, RP11-46H11.2, SINHCAF, KCTD9, NUTM1, SYNE2, AKAP13, BLOC1S3, RP11-556O9.3, BCLAF1, SKAP1, FYTTD1, RP11-526A4.1,
ASTN2, UEVLD, ZNF532, OSER1, SMCO1, GTF2H2C, IL2RA, DEFB135, RP11-153M7.3, SMG1P4, CHP1, GSTO2, RP5-1000K24.2, STOX1, RGPD8, BCL11B, ARL17B, SPTLC3, CCL28, ZNF812P, ACRV1, RP11-460E7.9, XX-CR54.1, NEUROD6, RP11-455G16.1,
IGFL4, POF1B, ZKSCAN8P1, RP11-646I6.3, RP11-174F8.1, CATSPER2P1, EEF1A1P37, NXNL2, SPRY1, SNX27, SRPX2, LY6G5C, AC079907.1, RP5-1189B24.1, FDFT1, ZNF670-ZNF695, LRRC49, CASP2, FRYL, RPL17P17, INPP4B, FOXG1, ZNF791, IL6R, GLE1,
RP11-178H8.3, DTX1, MID1, GSTA4, POTEC, PDS5B, THSD1, SLFN12L, IL27RA, GAS2, ZNF140, SAR1B, MPPED2, CKAP5, THUMPD1, SYT14, SYNC, PTPN7, LA16C-17H1.3, CCDC197, JAKMIP2, ZFP82, EYA3, RBPJ, MAK
